Pleckstrin homology domain
Saccharomyces cerevisiae, YeastEnrichr library InterPro Domains 2019

Set type: genes whose proteins contain a domain or belong to a family

Genes (26):
SLM1, SPO14, NUM1, CLA4, SKM1, TUS1, SPO71, BOI2, SLM2, SIP3, OSH2, CAF120, CDC24, SYT1, ATG26, SKG3, OPY1, RGC1, SWH1, BUD4, BOI1, OSH3, ASK10, BEM3, BEM2,
LAM1
